Organism: Homo sapiens
Source: DGIdb

Targets (31):
- IL6 (interleukin 6): PharmGKB
- ADAM17 (ADAM metallopeptidase domain 17): PharmGKB
- TNF (tumor necrosis factor): inhibitor; ChEMBL, TEND, TTD, TdgClinicalTrial
- TLR9 (toll like receptor 9): PharmGKB
- BGLAP (bone gamma-carboxyglutamate protein): NCI
- IL12B (interleukin 12B): PharmGKB
- CERS6 (ceramide synthase 6): PharmGKB
- ZNF816 (zinc finger protein 816): PharmGKB
- SLCO1C1 (solute carrier organic anion transporter family member 1C1): PharmGKB
- NFATC2 (nuclear factor of activated T cells 2): PharmGKB
- ATP5F1E (ATP synthase F1 subunit epsilon): PharmGKB
- CCL17 (C-C motif chemokine ligand 17): NCI
- IL23R (interleukin 23 receptor): PharmGKB
- ALPL (alkaline phosphatase, biomineralization associated): PharmGKB
- NFKBIA (NFKB inhibitor alpha): PharmGKB
- HLA-E (major histocompatibility complex, class I, E): PharmGKB
- IVL (involucrin): PharmGKB
- TNFRSF1B (TNF receptor superfamily member 1B): PharmGKB
- HLA-DRB1 (major histocompatibility complex, class II, DR beta 1): PharmGKB
- IL1B (interleukin 1 beta): PharmGKB
- HLA-DPB1 (major histocompatibility complex, class II, DP beta 1): PharmGKB
- CCL3 (C-C motif chemokine ligand 3): NCI
- KLRD1 (killer cell lectin like receptor D1): PharmGKB
- FCGR2B (Fc gamma receptor IIb): PharmGKB
- HLA-C (major histocompatibility complex, class I, C): PharmGKB
- HLA-B (major histocompatibility complex, class I, B): PharmGKB
- SLC9A8 (solute carrier family 9 member A8): PharmGKB
- EYA4 (EYA transcriptional coactivator and phosphatase 4): PharmGKB
- TLR4 (toll like receptor 4): NCI
- TLR2 (toll like receptor 2): PharmGKB
- HLA-DQB1 (major histocompatibility complex, class II, DQ beta 1): PharmGKB

Compound: INFLIXIMAB-DYYB
